Organism: Rattus norvegicus
Source: Rat Genome Database, Mammalian Phenotype annotations

Genes whose perturbation gives this phenotype (1):
- Dgat1 (diacylglycerol O-acyltransferase 1): PMID:23449193

Phenotype: abnormal circulating ketone body level
aberrant amount of acetoacetate, 3-hydroxybutyrate (beta-hydroxybutyrate) and/or acetone in the blood, which are produced by fatty acid and carbohydrate metabolism and seen in conditions such as starvation and diabetes mellitus
Identifier: MP:0003457
Parent terms: is a abnormal lipid homeostasis; is a abnormal blood homeostasis
